Organism: Homo sapiens
Source: Enrichr library COMPARTMENTS Curated 2025
Set type: proteins located in a subcellular compartment
Resource: https://compartments.jensenlab.org/Search

Genes (27):
- SPAG6 (sperm associated antigen 6)
- CATSPERQ (catsper channel auxiliary subunit theta)
- SPA17 (sperm autoantigenic protein 17)
- CATSPERT (catsper channel auxiliary subunit tau)
- SCNN1A (sodium channel epithelial 1 subunit alpha)
- SLC9B1 (solute carrier family 9 member B1)
- CATSPERD (catsper channel auxiliary subunit delta)
- ODF2 (outer dense fiber of sperm tails 2)
- CATSPERZ (catsper channel auxiliary subunit zeta)
- FSCB (fibrous sheath CABYR binding protein)
- CATSPERB (catsper channel auxiliary subunit beta)
- CCR6 (C-C motif chemokine receptor 6)
- EFCAB9 (EF-hand calcium binding domain 9)
- AKAP4 (A-kinase anchoring protein 4)
- NME8 (NME/NM23 family member 8)
- CATSPERE (catsper channel auxiliary subunit epsilon)
- CATSPER1 (cation channel sperm associated 1)
- CCDC42 (coiled-coil domain containing 42)
- AKAP3 (A-kinase anchoring protein 3)
- CABS1 (calcium binding protein, spermatid associated 1)
- CFAP119 (cilia and flagella associated protein 119)
- FSIP2 (fibrous sheath interacting protein 2)
- PGAM4 (phosphoglycerate mutase family member 4)
- CABYR (calcium binding tyrosine phosphorylation regulated)
- CATSPER4 (cation channel sperm associated 4)
- SLC9B2 (solute carrier family 9 member B2)
- DRC8 (dynein regulatory complex subunit 8)

Gene list: SPERM PRINCIPAL PIECE
